Organism: Homo sapiens
Source: ChEA3 tissue library, osteoblast
Content: genes co-expressed with the factor in samples of this tissue

Co-expressed genes (300):
CARF, CLIP4, KLHDC2, PCMTD1, ANKRD10, TTBK2, ADCY9, EPS15, ZNF37BP, ZNF529, CCDC180, N4BP2L2, ZFP14, JMY, MPPE1, SETBP1, ZNF333, SAV1, SSBP2, MAN1C1, CRY2, TMEM106B, ASAP3, CREBRF, KLHL36,
CEP68, DTWD1, ARHGAP5, CATSPERE, DMGDH, ZNF33A, SBF2, MDM4, IFT80, CYBRD1, RP11-1023L17.1, ULK2, SNX21, LRRK2, TP53INP1, INPP5B, DPYD, ELF2, SEPSECS, CROCCP3, ZBTB44, BMPR1A, GAB1, DNAH1, AMY2B,
SNX29, PARD3B, TRIM2, HECTD4, CEPT1, KIAA1614, VPS13B, ZNF181, DBP, FBXW2, DCDC2B, FGF14, ZNF347, MBTD1, CEP126, MAN1A1, RALGAPA1, RUFY3, LRCH3, TUT4, CDC14B, LRRC27, PEX1, BAZ2B, TBCK,
HECA, ZNF91, TMEM67, ZNF546, ZNF585B, RB1CC1, TMTC1, UBE2Q2P1, ZBTB37, PHC3, RNASEL, SLC25A27, FBXO25, NPIPB4, POLI, SCYL3, HIPK3, UBN2, SLC49A4, TOR1AIP1, TBC1D5, ZNF436, TCP11L2, FAT4, TXNIP,
BBS1, DYRK1A, SAP30L, LAMB2, LPAR6, LEPR, SERAC1, LRRN4CL, PLEKHM3, DCN, KCTD18, ZNF37A, RBL2, ZNF606, ICE2, WDR11, MAF, SESTD1, SNX13, ADAM17, C6orf89, BBS2, ATM, ZNF160, TCTN1,
PATJ, FGF7, VGLL3, RNF103, SPPL2A, RNPC3, DDR2, ARIH1, RCOR3, ZNF808, PTPRVP, RRAGB, ZNF224, ZFP90, RASGEF1B, SCART1, CSPG4P12, SELENOP, STAT3, RBMS3, SPG11, VMAC, DDX17, MAP3K8, IFT140,
TMEM184C, ZMAT3, ANKHD1, ERMARD, CTC1, DOP1A, ELK4, RNF13, MTHFR, FBXL20, MBD5, ADD3, TRAM1, PTEN, ARHGAP12, RBMS1, TBC1D12, MKLN1, ZC3H6, CPLANE1, GPT, KRIT1, CYP2U1, ZNF302, REV3L,
BLTP1, SIK2, CICP14, FAM110B, TRIM22, NHLRC3, EFCAB7, XRN1, LRIG3, VPS13D, FMO5, ACAP2, SNRK, KMT2C, APPBP2, ZNF573, NUTM2D, TTC14, CAPN7, N4BP2L1, TP53BP1, CLK4, FBN1, PCMTD2, CLN5,
ZKSCAN1, FBXW7, RIMS4, EFHC1, HMCN1, RABL2A, FOXC1, TOGARAM1, BIVM, MPDZ, STK3, PLSCR4, PDE5A, FAM13C, ADAMTS10, ARNT, SMAD4, FBXL4, TTC34, TMEM64, HACD4, PPM1A, DRC3, SOX4, ABCA7,
SESN3, ABHD18, ZNF280D, ZNF264, NCOA2, RCBTB2, AF011889.5, KIAA1143, IRAK1BP1, ERMAP, PRMT2, EFCAB6, HBP1, CD302, ABCA8, ZNF225, ZNF780B, NHLRC2, CFLAR, ATOSA, DST, RAB33B, TRIM4, ZNF197, SCAI,
RBM43, SPATA18, DAPK1, TEX35, CH17-472G23.4, WDR19, ZNF875, TBC1D32, CD160, APOL6, ZNF570, BCKDHB, CYP2A6, ZNF521, LRRC37A3, BCLAF3, COQ8B, GPR78, PARGP1, RBM33, WTIP, NBPF12, TMX4, NAALADL2, CEP95,
WDR27, BMS1P1, YY1, PRKAR1A, WHAMMP3, ZNF638, ZRANB1, UBAP1L, KIF27, RC3H1, TMEM59, MTMR3, PCNX2, CHD6, PHYKPL, SH3YL1, FBXL7, ZNF667, P4HTM, ZNF846, AGO3, CDK14, SLC30A4, PDXDC2P, ATG14

Transcription factor: GTF2IRD2B (GTF2I repeat domain containing 2B)
